# Hyperammonemia

Organism: Homo sapiens
Source: Rat Genome Database disease ontology annotations
Evidence codes: EXP inferred from experiment; IAGP association of genotype and phenotype; ISO sequence orthology

Elevated level of AMMONIA in the blood. It is a sign of defective CATABOLISM of AMINO ACIDS or ammonia to UREA.

Genes annotated directly (33):
- HUWE1 (HECT, UBA and WWE domain containing E3 ubiquitin protein ligase 1): IAGP from ClinVar PMID:25741868
- MMUT (methylmalonyl-CoA mutase): IAGP from ClinVar PMID:15643616; IAGP from ClinVar PMID:15781192
- KCNQ2 (potassium voltage-gated channel subfamily Q member 2): IAGP from ClinVar PMID:12742592
- CPS1 (carbamoyl-phosphate synthase 1): EXP from CTD PMID:17310273; IAGP from ClinVar PMID:21120950
- IVD (isovaleryl-CoA dehydrogenase): IAGP from ClinVar PMID:25741868
- PC (pyruvate carboxylase): IAGP from ClinVar PMID:12112657
- HMGCS2 (3-hydroxy-3-methylglutaryl-CoA synthase 2): IAGP from ClinVar PMID:25741868
- PCCB (propionyl-CoA carboxylase subunit beta): IAGP from ClinVar PMID:25741868
- OTC (ornithine transcarbamylase): EXP from CTD PMID:10227223; IAGP PMID:11793468; IAGP PMID:8956038
- GLUD1 (glutamate dehydrogenase 1): EXP from CTD PMID:9571255
- SLC25A15 (solute carrier family 25 member 15): IAGP PMID:10369256; IAGP PMID:10805333
- CFTR (CF transmembrane conductance regulator): IAGP from ClinVar PMID:12007216
- PRKCQ (protein kinase C theta): ISO PMID:15606904
- TYMS (thymidylate synthetase): EXP from CTD PMID:20714149
- TBL1XR1 (TBL1X/Y related 1): IAGP from ClinVar PMID:26769062
- GYS2 (glycogen synthase 2): IAGP from ClinVar PMID:16199547
- HLCS (holocarboxylase synthetase): IAGP from ClinVar PMID:25741868
- MPO (myeloperoxidase): IAGP from ClinVar PMID:15108282
- GALT (galactose-1-phosphate uridylyltransferase): IAGP from ClinVar PMID:10070616
- TLR5 (toll like receptor 5): EXP from CTD PMID:30508503
- PGAP2 (post-GPI attachment to proteins 2): IAGP from ClinVar PMID:25741868
- TANGO2 (transport and golgi organization 2 homolog): IAGP from ClinVar PMID:25741868
- PNPO (pyridoxamine 5'-phosphate oxidase): IAGP from ClinVar PMID:28492532
- ASL (argininosuccinate lyase): IAGP from ClinVar PMID:17326097
- PPP2R5D (protein phosphatase 2 regulatory subunit B'delta): IAGP from ClinVar PMID:25741868
- NAGS (N-acetylglutamate synthase): EXP from CTD PMID:12594532; IAGP from ClinVar; IAGP from ClinVar PMID:12594532; 11 more
- ASS1 (argininosuccinate synthase 1): IAGP from ClinVar PMID:12815590; IAGP from ClinVar PMID:23099195; ISO PMID:10353334
- HSD17B10 (hydroxysteroid 17-beta dehydrogenase 10): IAGP from ClinVar PMID:25741868
- NLGN4X (neuroligin 4 X-linked): IAGP from ClinVar PMID:18093521
- NBAS (NBAS subunit of NRZ tethering complex): IAGP from ClinVar PMID:25741868
- CA5A (carbonic anhydrase 5A): IAGP from ClinVar PMID:25741868
- CC2D2A (coiled-coil and C2 domain containing 2A): IAGP from ClinVar PMID:25741868
- SHANK3 (SH3 and multiple ankyrin repeat domains 3): IAGP from ClinVar PMID:32581362

Genes annotated directly: IAGP from ClinVar (4):
- SLC9A1 (solute carrier family 9 member A1)
- NCKAP1 (NCK associated protein 1)
- PRR12 (proline rich 12)
- PURA (purine rich element binding protein A)

Further genes annotated to more specific terms (5):
IGFBP3, PHKA1, RNF167, SLC22A5, ZBTB18

Identifier: DOID:9008972
Parent terms: is a Pathologic Processes
Child terms with annotated genes: ornithine translocase deficiency (1); systemic primary carnitine deficiency disease (3); CARBONIC ANHYDRASE VA DEFICIENCY, HYPERAMMONEMIA DUE TO (2); ornithine carbamoyltransferase deficiency (3)
